Phenotype: Prominent occiput
Species: Homo sapiens
Database: Human Phenotype Ontology gene annotations
Description: Increased convexity of the occiput (posterior part of the skull).
Identifier: HP:0000269
Synonyms: Prominent back of the skull; Prominent posterior cranium; Prominent posterior skull; Protruding occiput
Parent terms: is a Abnormal shape of the occiput

Genes with this phenotype in their diseases (64):
- KCNQ1 (potassium voltage-gated channel subfamily Q member 1): Beckwith-Wiedemann syndrome (OMIM:130650)
- TWIST1 (twist family bHLH transcription factor 1): TWIST1-related craniosynostosis (OMIM:123100, 1/2); Non-syndromic sagittal craniosynostosis (ORPHA:35093, occasional)
- PIGN (phosphatidylinositol glycan anchor biosynthesis class N): Multiple congenital anomalies-hypotonia-seizures syndrome (ORPHA:280633, occasional)
- ZIC4 (Zic family zinc finger 4): Isolated Dandy-Walker malformation (ORPHA:217, very frequent)
- LFNG (LFNG O-fucosylpeptide 3-beta-N-acetylglucosaminyltransferase): Autosomal recessive spondylocostal dysostosis (ORPHA:2311, occasional)
- WDR19 (WD repeat domain 19): Cranioectodermal dysplasia (ORPHA:1515, very frequent)
- TFAP2B (transcription factor AP-2 beta): Char syndrome (ORPHA:46627, occasional)
- KCNQ1OT1 (KCNQ1 opposite strand/antisense transcript 1): Beckwith-Wiedemann syndrome (OMIM:130650)
- GLI3 (GLI family zinc finger 3): Acrocallosal syndrome (ORPHA:36, frequent)
- WDR35 (WD repeat domain 35): Cranioectodermal dysplasia (ORPHA:1515, very frequent)
- HYMAI (hydatidiform mole associated and imprinted): Paternal uniparental disomy of chromosome 6 syndrome (ORPHA:96191, very frequent)
- DYRK1A (dual specificity tyrosine phosphorylation regulated kinase 1A): DYRK1A-related intellectual disability syndrome (OMIM:614104, 1/2)
- KRAS (KRas proto-oncogene, GTPase): Linear nevus sebaceus syndrome (ORPHA:2612, very frequent)
- HES7 (hes family bHLH transcription factor 7): Autosomal recessive spondylocostal dysostosis (ORPHA:2311, occasional)
- KATNB1 (katanin regulatory subunit B1): Lissencephaly syndrome, Norman-Roberts type (ORPHA:89844, frequent)
- TBC1D24 (TBC1 domain family member 24): DOORS syndrome (ORPHA:79500, occasional)
- CHUK (component of inhibitor of nuclear factor kappa B kinase complex): Bartsocas-Papas syndrome 2 (OMIM:619339, 1/1)
- GJA5 (gap junction protein alpha 5): chromosome 1q21.1 deletion syndrome (OMIM:612474, 1/21)
- IFT43 (intraflagellar transport 43): Cranioectodermal dysplasia (ORPHA:1515, very frequent)
- TBC1D7 (TBC1 domain family member 7): Isolated megalencephaly (ORPHA:2477, very frequent)
- ATP6V1B2 (ATPase H+ transporting V1 subunit B2): DOORS syndrome (ORPHA:79500, occasional)
- IFT122 (intraflagellar transport 122): Cranioectodermal dysplasia (ORPHA:1515, very frequent)
- GeneID:105259599: Beckwith-Wiedemann syndrome (OMIM:130650)
- MYCN (MYCN proto-oncogene, bHLH transcription factor): Feingold syndrome type 1 (OMIM:164280)
- NFIX (nuclear factor I X): Marshall-Smith syndrome (OMIM:602535, 1/2)
- DLL3 (delta like canonical Notch ligand 3): Autosomal recessive spondylocostal dysostosis (ORPHA:2311, occasional)
- ALX4 (ALX homeobox 4): Non-syndromic sagittal craniosynostosis (ORPHA:35093, occasional)
- VPS35L (VPS35 endosomal protein sorting factor like): 3C syndrome (ORPHA:7, frequent)
- ZIC1 (Zic family zinc finger 1): Isolated Dandy-Walker malformation (ORPHA:217, very frequent)
- MED12 (mediator complex subunit 12): FG syndrome type 1 (ORPHA:93932, frequent)
- HRAS (HRas proto-oncogene, GTPase): Linear nevus sebaceus syndrome (ORPHA:2612, very frequent)
- RELN (reelin): Lissencephaly syndrome, Norman-Roberts type (ORPHA:89844, frequent)
- MESP2 (mesoderm posterior bHLH transcription factor 2): Autosomal recessive spondylocostal dysostosis (ORPHA:2311, occasional)
- CNOT1 (CCR4-NOT transcription complex subunit 1): Pancreatic agenesis-holoprosencephaly syndrome (ORPHA:556955, occasional)
- TBX6 (T-box transcription factor 6): Autosomal dominant spondylocostal dysostosis (ORPHA:1797, frequent); Autosomal recessive spondylocostal dysostosis (ORPHA:2311, occasional)
- NDE1 (nudE neurodevelopment protein 1): Lissencephaly syndrome, Norman-Roberts type (ORPHA:89844, frequent)
- CNOT3 (CCR4-NOT transcription complex subunit 3): intellectual developmental disorder with speech delay, autism, and dysmorphic facies (OMIM:618672, 1/16)
- CCDC22 (CCC complex scaffolding subunit CCDC22): 3C syndrome (ORPHA:7, frequent)
- DPYSL5 (dihydropyrimidinase like 5): 3C syndrome (ORPHA:7, frequent)
- PIGA (phosphatidylinositol glycan anchor biosynthesis class A): multiple congenital anomalies-hypotonia-seizures syndrome 2 (OMIM:300868, 1/2)
- CDK13 (cyclin dependent kinase 13): congenital heart defects, dysmorphic facial features, and intellectual developmental disorder (OMIM:617360, 1/7)
- KAT6B (lysine acetyltransferase 6B): Blepharophimosis-intellectual disability syndrome, SBBYS type (ORPHA:3047, very frequent); blepharophimosis - intellectual disability syndrome, SBBYS type (OMIM:603736)
- PLAGL1 (PLAG1 like zinc finger 1): Paternal uniparental disomy of chromosome 6 syndrome (ORPHA:96191, very frequent)
- FLNB (filamin B): atelosteogenesis type III (OMIM:108721)
- SOX6 (SRY-box transcription factor 6): Tolchin-Le Caignec syndrome (OMIM:618971, 1/19)
- IGF2 (insulin like growth factor 2): Beckwith-Wiedemann syndrome (OMIM:130650)
- KIF7 (kinesin family member 7): Acrocallosal syndrome (ORPHA:36, frequent); acrocallosal syndrome (OMIM:200990)
- GJA8 (gap junction protein alpha 8): chromosome 1q21.1 deletion syndrome (OMIM:612474, 1/21)
- SMG9 (SMG9 nonsense mediated mRNA decay factor): heart and brain malformation syndrome (OMIM:616920)
- GDF11 (growth differentiation factor 11): vertebral hypersegmentation and orofacial anomalies (OMIM:619122, 1/5)
- NOTCH2 (notch receptor 2): Hajdu-Cheney syndrome (ORPHA:955, frequent)
- WASHC5 (WASH complex subunit 5): Ritscher-Schinzel syndrome 1 (OMIM:220210); 3C syndrome (ORPHA:7, frequent)
- ATP7A (ATPase copper transporting alpha): Menkes disease (ORPHA:565, frequent)
- IFT81 (intraflagellar transport 81): short-rib thoracic dysplasia 19 with or without polydactyly (OMIM:617895, 2/2)
- ITCH (itchy E3 ubiquitin protein ligase): syndromic multisystem autoimmune disease due to ITCH deficiency (OMIM:613385); Syndromic multisystem autoimmune disease due to Itch deficiency (ORPHA:228426, occasional)
- IFT52 (intraflagellar transport 52): Cranioectodermal dysplasia (ORPHA:1515, very frequent)
- RNU4ATAC (RNA, U4atac small nuclear): microcephalic osteodysplastic primordial dwarfism type I (OMIM:210710); Microcephalic osteodysplastic primordial dwarfism types I and III (ORPHA:2636, very frequent)
- CDKN1C (cyclin dependent kinase inhibitor 1C): Beckwith-Wiedemann syndrome (OMIM:130650)
- TOR1A (torsin family 1 member A): arthrogryposis multiplex congenita 5 (OMIM:618947, 1/1)
- NRAS (NRAS proto-oncogene, GTPase): Linear nevus sebaceus syndrome (ORPHA:2612, very frequent)
- CTSK (cathepsin K): pycnodysostosis (OMIM:265800)
- MOGS (mannosyl-oligosaccharide glucosidase): MOGS-CDG (ORPHA:79330, occasional); MOGS-congenital disorder of glycosylation (OMIM:606056, 1/1)
- RIPPLY2 (ripply transcriptional repressor 2): Autosomal recessive spondylocostal dysostosis (ORPHA:2311, occasional)
- FLNA (filamin A): otopalatodigital syndrome type 1 (OMIM:311300)
